Phenotype: metal resistance: decreased (gallium(3+))
Species: Saccharomyces cerevisiae S288C
Database: Saccharomyces Genome Database phenotype annotations
Parent terms: is a metal resistance: decreased

Genes whose perturbation gives this phenotype (134):
- BNA4 (kynurenine 3-monooxygenase): null, homozygous diploid, systematic mutation set, gallium trichloride (5.0mM) PMID:37193668
- MDM12 (ERMES complex subunit MDM12): null, homozygous diploid, systematic mutation set, gallium trichloride (5.0mM) PMID:37193668
- VPS4 (AAA family ATPase VPS4): null, homozygous diploid, systematic mutation set, gallium trichloride (5.0mM) PMID:37193668
- SFT2 (Sft2p): null, homozygous diploid, systematic mutation set, gallium trichloride (5.0mM) PMID:37193668
- CWH41 (mannosyl-oligosaccharide glucosidase): null, homozygous diploid, systematic mutation set, gallium trichloride (5.0mM) PMID:37193668
- TRE1 (Tre1p): null, homozygous diploid, systematic mutation set, gallium trichloride (5.0mM) PMID:37193668
- GYP1 (GTPase-activating protein GYP1): null, homozygous diploid, systematic mutation set, gallium trichloride (5.0mM) PMID:37193668
- SRO77 (putative Rab GTPase-binding protein SRO77): null, homozygous diploid, systematic mutation set, gallium trichloride (5.0mM) PMID:37193668
- YKR104W (uncharacterized protein): null, homozygous diploid, systematic mutation set, gallium trichloride (5.0mM) PMID:37193668
- MFA1 (mating pheromone a): null, homozygous diploid, systematic mutation set, gallium trichloride (5.0mM) PMID:37193668
- MKK1 (mitogen-activated protein kinase kinase MKK1): null, homozygous diploid, systematic mutation set, gallium trichloride (5.0mM) PMID:37193668
- REG2 (protein phosphatase regulator REG2): null, homozygous diploid, systematic mutation set, gallium trichloride (5.0mM) PMID:37193668
- PIN4 (Pin4p): null, homozygous diploid, systematic mutation set, gallium trichloride (5.0mM) PMID:37193668
- SAS3 (histone acetyltransferase): null, homozygous diploid, systematic mutation set, gallium trichloride (5.0mM) PMID:37193668
- RTF1 (RNA polymerase-associated protein): null, homozygous diploid, systematic mutation set, gallium trichloride (5.0mM) PMID:37193668
- HIR1 (Hir1p): null, homozygous diploid, systematic mutation set, gallium trichloride (5.0mM) PMID:37193668
- HUR1 (Hur1p): null, homozygous diploid, systematic mutation set, gallium trichloride (5.0mM) PMID:37193668
- PHO5 (acid phosphatase PHO5): null, homozygous diploid, systematic mutation set, gallium trichloride (5.0mM) PMID:37193668
- AGC1 (citrin): null, homozygous diploid, systematic mutation set, gallium trichloride (5.0mM) PMID:37193668
- YFR018C (uncharacterized protein): null, homozygous diploid, systematic mutation set, gallium trichloride (5.0mM) PMID:37193668
- RDH54 (DNA-dependent ATPase RDH54): null, homozygous diploid, systematic mutation set, gallium trichloride (5.0mM) PMID:37193668
- SPO75 (Spo75p): null, homozygous diploid, systematic mutation set, gallium trichloride (5.0mM) PMID:37193668
- RPS6B (40S ribosomal protein eS6 RPS6B): null, homozygous diploid, systematic mutation set, gallium trichloride (5.0mM) PMID:37193668
- EMC5 (Emc5p): null, homozygous diploid, systematic mutation set, gallium trichloride (5.0mM) PMID:37193668
- FIG1 (Fig1p): null, homozygous diploid, systematic mutation set, gallium trichloride (5.0mM) PMID:37193668
- EMC6 (Emc6p): null, homozygous diploid, systematic mutation set, gallium trichloride (5.0mM) PMID:37193668
- CNB1 (calcineurin regulatory subunit B): null, homozygous diploid, systematic mutation set, gallium trichloride (5.0mM) PMID:37193668
- VHS3 (phosphopantothenoylcysteine decarboxylase complex subunit VHS3): null, homozygous diploid, systematic mutation set, gallium trichloride (5.0mM) PMID:37193668
- EDS1 (Eds1p): null, homozygous diploid, systematic mutation set, gallium trichloride (5.0mM) PMID:37193668
- RRT8 (Rrt8p): null, homozygous diploid, systematic mutation set, gallium trichloride (5.0mM) PMID:37193668
- LAM6 (Lam6p): null, homozygous diploid, systematic mutation set, gallium trichloride (5.0mM) PMID:37193668
- CST26 (putative acyltransferase): null, homozygous diploid, systematic mutation set, gallium trichloride (5.0mM) PMID:37193668
- RRT2 (diphthamide synthase): null, homozygous diploid, systematic mutation set, gallium trichloride (5.0mM) PMID:37193668
- CSM4 (Csm4p): null, homozygous diploid, systematic mutation set, gallium trichloride (5.0mM) PMID:37193668
- SWI4 (SBF complex DNA-binding subunit SWI4): null, homozygous diploid, systematic mutation set, gallium trichloride (5.0mM) PMID:37193668
- BST1 (Bst1p): null, homozygous diploid, systematic mutation set, gallium trichloride (5.0mM) PMID:37193668
- YBL028C (ribosome biogenesis protein): null, homozygous diploid, systematic mutation set, gallium trichloride (5.0mM) PMID:37193668
- MSI1 (Msi1p): null, homozygous diploid, systematic mutation set, gallium trichloride (5.0mM) PMID:37193668
- PHO3 (acid phosphatase PHO3): null, homozygous diploid, systematic mutation set, gallium trichloride (5.0mM) PMID:37193668
- MUD2 (Mud2p): null, homozygous diploid, systematic mutation set, gallium trichloride (5.0mM) PMID:37193668
- SCS22 (phospholipid metabolism-regulating protein SCS22): null, homozygous diploid, systematic mutation set, gallium trichloride (5.0mM) PMID:37193668
- YBL096C: null, homozygous diploid, systematic mutation set, gallium trichloride (5.0mM) PMID:37193668
- HMT1 (protein-arginine omega-N methyltransferase HMT1): null, homozygous diploid, systematic mutation set, gallium trichloride (5.0mM) PMID:37193668
- TPO1 (polyamine transporter TPO1): null, homozygous diploid, systematic mutation set, gallium trichloride (5.0mM) PMID:37193668
- FRT2 (Frt2p): null, homozygous diploid, systematic mutation set, gallium trichloride (5.0mM) PMID:37193668
- CTK1 (cyclin-dependent serine/threonine protein kinase CTK1): null, homozygous diploid, systematic mutation set, gallium trichloride (5.0mM) PMID:37193668
- CHS1 (chitin synthase CHS1): null, homozygous diploid, systematic mutation set, gallium trichloride (5.0mM) PMID:37193668
- SEC66 (Sec63 complex subunit SEC66): null, homozygous diploid, systematic mutation set, gallium trichloride (5.0mM) PMID:37193668
- ALK2 (protein kinase ALK2): null, homozygous diploid, systematic mutation set, gallium trichloride (5.0mM) PMID:37193668
- NOP12 (rRNA-processing protein NOP12): null, homozygous diploid, systematic mutation set, gallium trichloride (5.0mM) PMID:37193668
- YSP2 (Ysp2p): null, homozygous diploid, systematic mutation set, gallium trichloride (5.0mM) PMID:37193668
- HSP26 (chaperone protein HSP26): null, homozygous diploid, systematic mutation set, gallium trichloride (5.0mM) PMID:37193668
- YBP1 (Ybp1p): null, homozygous diploid, systematic mutation set, gallium trichloride (5.0mM) PMID:37193668
- EMC1 (Emc1p): null, homozygous diploid, systematic mutation set, gallium trichloride (5.0mM) PMID:37193668
- ARR1 (Arr1p): null, homozygous diploid, systematic mutation set, gallium trichloride (5.0mM) PMID:37193668
- APE2 (metallo-aminopeptidase): null, homozygous diploid, systematic mutation set, gallium trichloride (5.0mM) PMID:37193668
- ECM7 (Ecm7p): null, homozygous diploid, systematic mutation set, gallium trichloride (5.0mM) PMID:37193668
- DLD2 (D-lactate dehydrogenase): null, homozygous diploid, systematic mutation set, gallium trichloride (5.0mM) PMID:37193668
- ARR3 (Arr3p): null, homozygous diploid, systematic mutation set, gallium trichloride (5.0mM) PMID:37193668
- HHF1 (histone H4): null, homozygous diploid, systematic mutation set, gallium trichloride (5.0mM) PMID:37193668
- IRE1 (bifunctional endoribonuclease/protein kinase IRE1): null, homozygous diploid, gallium trichloride (5.0mM) PMID:37193668; null, homozygous diploid, systematic mutation set, gallium trichloride (5.0mM) PMID:37193668
- OPT2 (Opt2p): null, homozygous diploid, systematic mutation set, gallium trichloride (5.0mM) PMID:37193668
- SSO2 (syntaxin): null, homozygous diploid, systematic mutation set, gallium trichloride (5.0mM) PMID:37193668
- TEL1 (DNA-binding protein kinase TEL1): null, homozygous diploid, systematic mutation set, gallium trichloride (5.0mM) PMID:37193668
- AIM32 (Aim32p): null, homozygous diploid, systematic mutation set, gallium trichloride (5.0mM) PMID:37193668
- TBS1 (Tbs1p): null, homozygous diploid, systematic mutation set, gallium trichloride (5.0mM) PMID:37193668
- URA7 (CTP synthase URA7): null, homozygous diploid, systematic mutation set, gallium trichloride (5.0mM) PMID:37193668
- MLC2 (Mlc2p): null, homozygous diploid, systematic mutation set, gallium trichloride (5.0mM) PMID:37193668
- NBP2 (adaptor protein NBP2): null, homozygous diploid, systematic mutation set, gallium trichloride (5.0mM) PMID:37193668
- HAC1 (transcription factor HAC1): null, homozygous diploid, gallium trichloride (5.0mM) PMID:37193668; null, homozygous diploid, systematic mutation set, gallium trichloride (5.0mM) PMID:37193668
- ERP1 (Erp1p): null, homozygous diploid, systematic mutation set, gallium trichloride (5.0mM) PMID:37193668
- FMP23 (Fmp23p): null, homozygous diploid, systematic mutation set, gallium trichloride (5.0mM) PMID:37193668
- PFF1 (Pff1p): null, homozygous diploid, systematic mutation set, gallium trichloride (5.0mM) PMID:37193668
- PER1 (Per1p): null, homozygous diploid, systematic mutation set, gallium trichloride (5.0mM) PMID:37193668
- SAC1 (phosphatidylinositol-3-phosphatase SAC1): null, homozygous diploid, systematic mutation set, gallium trichloride (5.0mM) PMID:37193668
- UIP4 (Uip4p): null, homozygous diploid, systematic mutation set, gallium trichloride (5.0mM) PMID:37193668
- EAF7 (Eaf7p): null, homozygous diploid, systematic mutation set, gallium trichloride (5.0mM) PMID:37193668
- RCN2 (Rcn2p): null, homozygous diploid, systematic mutation set, gallium trichloride (5.0mM) PMID:37193668
- SPE2 (adenosylmethionine decarboxylase SPE2): null, homozygous diploid, systematic mutation set, gallium trichloride (5.0mM) PMID:37193668
- SAW1 (DNA-binding protein SAW1): null, homozygous diploid, systematic mutation set, gallium trichloride (5.0mM) PMID:37193668
- QDR3 (Qdr3p): null, homozygous diploid, systematic mutation set, gallium trichloride (5.0mM) PMID:37193668
- AIM20 (Aim20p): null, homozygous diploid, systematic mutation set, gallium trichloride (5.0mM) PMID:37193668
- RPP2A (ribosomal protein P2 RPP2A): null, homozygous diploid, systematic mutation set, gallium trichloride (5.0mM) PMID:37193668
- DFM1 (Dfm1p): null, homozygous diploid, systematic mutation set, gallium trichloride (5.0mM) PMID:37193668
- SWD1 (COMPASS subunit protein SWD1): null, homozygous diploid, systematic mutation set, gallium trichloride (5.0mM) PMID:37193668
- MAP2 (methionine aminopeptidase): null, homozygous diploid, systematic mutation set, gallium trichloride (5.0mM) PMID:37193668
- LDH1 (triacylglycerol lipase): null, homozygous diploid, systematic mutation set, gallium trichloride (5.0mM) PMID:37193668
- GRS1 (glycine--tRNA ligase): null, homozygous diploid, systematic mutation set, gallium trichloride (5.0mM) PMID:37193668
- KIP1 (Kip1p): null, homozygous diploid, systematic mutation set, gallium trichloride (5.0mM) PMID:37193668
- YEL014C (uncharacterized protein): null, homozygous diploid, systematic mutation set, gallium trichloride (5.0mM) PMID:37193668
- CDA2 (chitin deacetylase CDA2): null, homozygous diploid, systematic mutation set, gallium trichloride (5.0mM) PMID:37193668
- YGR018C (uncharacterized protein): null, homozygous diploid, systematic mutation set, gallium trichloride (5.0mM) PMID:37193668
- TPS3 (trehalose 6-phosphate synthase/phosphatase complex subunit): null, homozygous diploid, systematic mutation set, gallium trichloride (5.0mM) PMID:37193668
- UTP30 (Utp30p): null, homozygous diploid, systematic mutation set, gallium trichloride (5.0mM) PMID:37193668
- SEA4 (Sea4p): null, homozygous diploid, systematic mutation set, gallium trichloride (5.0mM) PMID:37193668
- YBR062C (uncharacterized protein): null, homozygous diploid, systematic mutation set, gallium trichloride (5.0mM) PMID:37193668
- YOL085C (uncharacterized protein): null, homozygous diploid, systematic mutation set, gallium trichloride (5.0mM) PMID:37193668
- UBR1 (E3 ubiquitin-protein ligase UBR1): null, homozygous diploid, systematic mutation set, gallium trichloride (5.0mM) PMID:37193668
- TIS11 (Tis11p): null, homozygous diploid, systematic mutation set, gallium trichloride (5.0mM) PMID:37193668
- GPH1 (glycogen phosphorylase): null, homozygous diploid, systematic mutation set, gallium trichloride (5.0mM) PMID:37193668
- SEF1 (Sef1p): null, homozygous diploid, systematic mutation set, gallium trichloride (5.0mM) PMID:37193668
- SLT2 (mitogen-activated serine/threonine-protein kinase SLT2): null, homozygous diploid, gallium trichloride (5.0mM) PMID:37193668
- UBI4 (ubiquitin): null, homozygous diploid, systematic mutation set, gallium trichloride (5.0mM) PMID:37193668
- GRR1 (SCF ubiquitin ligase complex subunit GRR1): null, homozygous diploid, systematic mutation set, gallium trichloride (5.0mM) PMID:37193668
- RAD16 (DNA repair protein RAD16): null, homozygous diploid, systematic mutation set, gallium trichloride (5.0mM) PMID:37193668
- YPT11 (Rab family GTPase YPT11): null, homozygous diploid, systematic mutation set, gallium trichloride (5.0mM) PMID:37193668
- SUT2 (Sut2p): null, homozygous diploid, systematic mutation set, gallium trichloride (5.0mM) PMID:37193668
- SLC1 (1-acylglycerol-3-phosphate O-acyltransferase SLC1): null, homozygous diploid, systematic mutation set, gallium trichloride (5.0mM) PMID:37193668
- PMR1 (Ca(2+)/Mn(2+)-transporting P-type ATPase PMR1): null, homozygous diploid, systematic mutation set, gallium trichloride (5.0mM) PMID:37193668
- SNF11 (Snf11p): null, homozygous diploid, systematic mutation set, gallium trichloride (5.0mM) PMID:37193668
- PSH1 (ubiquitin-protein ligase PSH1): null, homozygous diploid, systematic mutation set, gallium trichloride (5.0mM) PMID:37193668
- SHE1 (She1p): null, homozygous diploid, systematic mutation set, gallium trichloride (5.0mM) PMID:37193668
- MUM2 (Mum2p): null, homozygous diploid, systematic mutation set, gallium trichloride (5.0mM) PMID:37193668
- YBR184W (uncharacterized protein): null, homozygous diploid, systematic mutation set, gallium trichloride (5.0mM) PMID:37193668
- SCT1 (bifunctional glycerol-3-phosphate/glycerone-phosphate O-acyltransferase SCT1): null, homozygous diploid, systematic mutation set, gallium trichloride (5.0mM) PMID:37193668
- ROX1 (Rox1p): null, homozygous diploid, systematic mutation set, gallium trichloride (5.0mM) PMID:37193668
- SEO1 (putative permease SEO1): null, homozygous diploid, systematic mutation set, gallium trichloride (5.0mM) PMID:37193668
- YPR195C (uncharacterized protein): null, homozygous diploid, systematic mutation set, gallium trichloride (5.0mM) PMID:37193668
- RPS7B (40S ribosomal protein eS7 RPS7B): null, homozygous diploid, systematic mutation set, gallium trichloride (5.0mM) PMID:37193668
- CIT3 (citrate (Si)-synthase CIT3): null, homozygous diploid, systematic mutation set, gallium trichloride (5.0mM) PMID:37193668
- ART5 (Art5p): null, homozygous diploid, systematic mutation set, gallium trichloride (5.0mM) PMID:37193668
- TCM62 (Tcm62p): null, homozygous diploid, systematic mutation set, gallium trichloride (5.0mM) PMID:37193668
- HHT1 (histone H3): null, homozygous diploid, systematic mutation set, gallium trichloride (5.0mM) PMID:37193668
- GOS1 (Gos1p): null, homozygous diploid, systematic mutation set, gallium trichloride (5.0mM) PMID:37193668
- KIN2 (serine/threonine protein kinase KIN2): null, homozygous diploid, systematic mutation set, gallium trichloride (5.0mM) PMID:37193668
- DOM34 (ribosome dissociation factor DOM34): null, homozygous diploid, systematic mutation set, gallium trichloride (5.0mM) PMID:37193668
- HPC2 (Hpc2p): null, homozygous diploid, systematic mutation set, gallium trichloride (5.0mM) PMID:37193668
- YLR365W (uncharacterized protein): null, homozygous diploid, systematic mutation set, gallium trichloride (5.0mM) PMID:37193668
- MRT4 (ribosome assembly factor MRT4): null, homozygous diploid, systematic mutation set, gallium trichloride (5.0mM) PMID:37193668
- SYH1 (Syh1p): null, homozygous diploid, systematic mutation set, gallium trichloride (5.0mM) PMID:37193668
- RGD1 (GTPase-activating protein RGD1): null, homozygous diploid, systematic mutation set, gallium trichloride (5.0mM) PMID:37193668
- OCA2 (Oca2p): null, homozygous diploid, systematic mutation set, gallium trichloride (5.0mM) PMID:37193668
- SMP1 (Smp1p): null, homozygous diploid, systematic mutation set, gallium trichloride (5.0mM) PMID:37193668
- CCH1 (calcium channel protein CCH1): null, homozygous diploid, systematic mutation set, gallium trichloride (5.0mM) PMID:37193668
